RPS6
Homo sapiens, Harmonizome dataset Pathway Commons Protein-Protein Interactions

ribosomal protein S6. Ribosomes, the organelles that catalyze protein synthesis, consist of a small 40S subunit and a large 60S subunit. Together these subunits are composed of 4 RNA species and approximately 80 structurally distinct proteins. This gene encodes a cytoplasmic ribosomal protein that is a component of the 40S subunit. The protein belongs to the S6E family of ribosomal proteins. It is the major substrate of protein kinases in the ribosome, with subsets of five C-terminal serine residues phosphorylated by different protein kinases. Phosphorylation is induced by a wide range of stimuli, including growth factors, tumor-promoting agents, and mitogens. Dephosphorylation occurs at growth arrest. The protein may contribute to the control of cell growth and proliferation through the selective translation of particular classes of mRNA. As is typical for genes encoding ribosomal proteins, there are multiple processed pseudogenes of this gene dispersed through the genome. [provided by RefSeq, Jul 2008] (NCBI Entrez Gene Database, 6194)

Link: http://www.ncbi.nlm.nih.gov/gene/6194
Set type: interacting protein
Association: protein-protein associations from low-throughput or high-throughput protein-protein interaction data
Measurement: association by data aggregation

Genes (2217):
TUBB4A AARD MAIP1 HADHA LEO1 MRE11 WDR11 HNRNPDL RCC1 TMED7 ECH1 HNF1A H3C2 YAE1 LGALS1 RCN1 SNW1 KRT6C ACTB HIP1R HSPA4L PSMD2 UBE2NL RAB14 SCAF11
DHX30 KRT31 CASC3 TUBB4B H4C6 RBM42 PKN1 MSH6 GNB4 TTC1 TGM3 MSH3 RAB39A GNL2 SGO2 TUBB2A CHCHD2 TUBB3 CCT3 EIF3L HNRNPF SHOC2 XRCC5 LUC7L3 ELOC
AP2S1 PELP1 ENO1 PPIE PEG3 HNRNPA0 SLTM RPF2 MYO18A WWP1 ZC3H15 SRSF11 SEPTIN9 PPP1CB HSPBP1 SYMPK MDH1 TOX4 MYL6B FARSB PPP1R10 LBR NTPCR AGO2 ESYT1
CRNKL1 DCD CTTN PLS3 MYH9 DNAJC7 OLFM2 ALKBH2 TMEM33 SMN2 PTBP3 GPRC5A ITGB4 SET HSP90AA2P EIF3A SPCS1 PRMT1 RAB15 RRBP1 ZC3H4 RRP12 FAF1 PRKAG1 RPS6KA1
PYCR3 LANCL1 TP53BP1 HEATR4 EPB41 RPS25 PPP2CA CFL1 ZNF510 S100A10 S100A11 SND1 IGSF8 USP7 COX17 KRT15 GSTK1 PRKACB ACTC1 WDR62 RFC3 TOMM70 ATP1A2 RPA1 DECR2
NIF3L1 HNRNPAB PTPN23 MED16 PRKDC MRPL22 OGDH LMNA ACTG1 RPL4 PGAM2 PHF5A SLC7A6 TRPV4 ZRANB2 TECR PPP1CA EIF3B TNPO2 FN1 ANP32B RASAL3 PTRH1 TTN SIPA1L2
MCM3 PSMD6 CAPZB TSN RPL12 TDP1 BUD31 PRSS1 YTHDC1 STK38 PKM PNP XRN2 BAG2 SKIC8 SAFB2 SPRR1B RPL7A MAPK14 SDF4 MED4 APOE SMC2 ANKRD17 GTF3C1
POLR1G H2BC12 CSNK2B LSM7 TFAM PPIH RPL13 PYCR1 CSNK1A1L IST1 YBX3 H2BC26 BPIFC SERPINB13 POLR3E PARP1 POLR1A APEX1 NCOA3 NUP214 ITGA5 POLR1C FGFBP1 UQCRC1 FLOT1
ABCE1 SUPT4H1 NDUFA8 CGGBP1 TUBG1 PRPF39 ARFGEF2 H3-3A RAB21 XPO5 DCUN1D1 YTHDF3 PCYOX1 ENO2 RFC5 DDX17 TUBB RPS6KA3 DSP CNOT1 PFKL NCBP1 ATP5F1C VTN EGFR
CWC22 MYO6 EMG1 SKIC3 GP1BB SMC4 ATP5F1B MARK1 SNX3 HK2 MRPS35 SSRP1 PCBP1 LRRC47 CANX U2AF1 CTSG GTF2E2 CPSF2 H2BC15 PRKCA EIF2AK2 CLIC1 CYP4Z2P EIF4G1
MDM2 MPO EIF4B YES1 ATP5ME NUSAP1 RAB1B ZC3HAV1L NUDT16 EXOSC4 RPSA DOK7 PTK2B ATP2A2 IGHM MRPL17 RPS10 MCCC1 RBMX ARHGEF6 NUMA1 SF3B4 PDIA3 H2AJ MRPS22
DUT DIMT1 RFT1 ICAM1 C8orf33 DDB1 FLNB CCT4 LRRC1 DARS2 NELFB HNF4A FAU POLR3A FAM151B LARP1B H1-2 NQO1 GNB1 TJP2 HSCB LRRC15 RANBP2 YWHAH PSMB5
RPS7 CSTB SNRNP40 SLC25A4 KRT35 TICAM2 PIK3R4 ZNF787 DEK SFXN1 SYNE1 DDX24 KRT1 TNK2 MRM1 RPS5 NFATC2IP PRDX3 MED12 H2BC3 TOP3A CKAP4 SFPQ SNRPG DBR1
NAPA PRPF4 KLF16 MTHFD1L H1-1 DOK1 MRPL19 PRPF8 RPL10 LYPLA1 PKP3 KTN1 TAF1 FERMT3 MRPL9 MRPL11 GUF1 DDX46 NOC4L COPS5 SHMT2 DICER1 ARL8A KPNA2 COPA
RBM26 CHMP2A PRKCD ARHGEF2 MCCC2 GTPBP4 RPL18 LSM3 BAG4 EIF5B RPL22 LUC7L2 NOP16 UBR4 RBM28 KRT75 EIF5A2 SEC61B AIMP1 RPLP2 MCF2L ANKFY1 DNMT1 NUCLEOLIN RBBP4
SPCS3 CNN1 ARRB1 EIF3D UBA5 SSR4 POT1 CDH1 YBX1 ATP5F1A GRWD1 ILF3 FSCN1 MLEC POLR3F MED1 CMAS ATP5PF TBK1 SLC2A1 MTPN THOC2 FBL CHCHD3 SQSTM1
SACK1H ACTN1 DPF2 HSPA1B CRYZ PUS7 AP2B1 ARRB2 NUDT16L1 ATP5PD YWHAZ SIN3A VCAM1 SEC23B FNIP1 PSMA4 SCYL2 PIAS1 IGF2BP2 MCM4 GUCY2F TOMM22 HIP1 COL8A1 QPCT
FMR1 CAPN1 XPOT HMGA2 PTPN11 STAT3 RPL8 RPL26L1 HS2ST1 AK2 GLRX3 IRAK1 RAB5C CDK2AP1 FAR1 CAVIN3 AKAP8 PLCD3 TOP2A ARPC5L APTX RAB11A CYB5R3 ZC2HC1A ARHGAP21
NCCRP1 SERBP1 CCDC9 TIMM13 PPP2CB CSTA PNKP SGPL1 PDPK1 RPL26 SCAMP3 PIP EXOSC5 PTRH2 DHX37 ADD3 NME1 UTP14A TMEM109 ARHGEF4 DSC1 CACYBP MMS19 RCC2 MRPS9
RCBTB1 CSNK2A2 EXOSC9 C1QBP PRPF3 MYG1 HLA-B SREK1 PHF3 POFUT2 LYAR EIF2S2 COPB2 H2BC21 LUC7L EIF5 TCEAL1 PCMT1 PIK3R2 UNC80 RCN2 COBLL1 EEF1D CHMP4B CCDC47
TDRD3 PTGES3 CNN3 KRT13 ANXA2 DNAJB5 SLC25A5 TMED1 RPS27L EPB41L5 ETF1 VPS35 DLX4 PAIP2 PC RPLP1 TMEM214 NAA15 SMURF1 PPP2R1A HYOU1 GIGYF1 LGMN PKP1 LDHB
SLX9 UBAP2L NELFE DYNC1LI2 ATP1A1 ALDH9A1 CTSH GABARAPL1 MIDEAS PUS1 TRIM56 RPS27 C19orf53 RBMXL2 PSMC5 MRPL41 RNPS1 AKAP8L RPL27 HSPA5 GEMIN4 HARS1 TARDBP FAM186B RFC4
CAD WDFY3 PRKN CAPZA2 SCO2 HMGB1 CTNNA1 GOLGA4 RBM19 ZC3H11A INA RSL1D1 CDK13 PCBP2 PCNA AGO3 FYTTD1 AFDN PRDX2 RPL21 TCP1 PPM1A PECR MRPS14 SRPK2
COX6C ACOT8 SARS1 TIAL1 PEG10 ELAVL1 MPHOSPH10 DSG1 SMU1 NOMO3 LRRC59 SLC25A10 FNTA PYGL SCN1A DDX18 HSPA1L CAPZA1 HSPE1 DBN1 NOA1 RRP1 CD81 UBD NSMAF
EPB41L2 FIP1L1 YWHAG ANKRD30B RPL36AL SOX15 RPL37 NDUFA2 NDUFAF4 FER TTLL12 NASP RPS4Y2 TMEM205 FLG2 PGRMC2 RBM22 PRKAA1 WDR6 PPA1 ILF2 TMEM160 RBM7 ISY1 SLC25A3
RPS4Y1 POLR2H KIF2A R3HCC1 HARS2 TRMT6 NOP2 CBR3 CTCF LGALS3BP H2AC21 SPI1 NFIA KRT14 CHLSN GABARAPL2 RPL13AP3 AGRN LMAN2 IQGAP1 CKAP5 ZC3HAV1 TRIM21 ARCN1 SFN
MAPRE1 RBM34 KRT2 DAD1 ACAD11 POTEF PGGT1B GSPT1 RBM25 S100A16 KRT9 PAFAH1B3 PABPC3 POLD3 ARR3 LAMA5 HSP90B1 AHNAK H2BC1 TAB1 MORF4L2 YWHAB NUP205 MAP1B H2AC25
RBMS1 ERLIN2 POLR2D AGBL1 RPS23 EXOSC10 MYO1C RXRB NUP88 FKBP8 MTREX MED17 TFG LMAN1 STK33 HMGA1 NUP153 NAA10 PSMA6 EPDR1 TFB2M CCT2 BYSL ESRP2 RPL19
NDRG1 EIF2S1 TRIM29 TUBB1 SRP14 TFPI AKAP9 DDX39A WDR36 POP1 SLC25A1 JUN NOP58 PABPC4 H2AX CBX3 CAMSAP3 GTF2B GPKOW GARS1 PPP1R12A TMC1 H2AC4 RAB35 ZFR
KRT4 EEA1 RPS6KA2 ADAMTSL4 CMYA5 DIAPH1 TP53 PREPL NBR1 DIS3 HNRNPUL2 EIF5A MKI67 UTP23 GTF2I HNRNPU ELF1 SEC23A AKAP1 UPF2 ABCD3 GANAB GAPDH AGO1 MRPS12
ALG1 GPC6 NKRF RPS8 ACACA CCT6A HAT1 CSDE1 RPL27A KEAP1 CLPB GMPPA TOE1 MOB1A SLC25A13 MRPL48 POLR2B PRMT5 HSPA4 FKBP4 KIDINS220 RPS19 SEC61A1 GFAP H2AC14
NONO MRPL44 DARS1 NARS1 KRT78 ZMPSTE24 GOLGA3 SAP18 TCOF1 SIK2 RPS3 DAP3 MDH2 MTA2 DDX54 ATAD3A EIF1AX SNRPA DNAAF4 BANF1 PHGDH UIMC1 SMCHD1 S100A7 NUP188
ACACB ABT1 RAD23A RPS28 PRRC2A TBL2 STMN1 POLR2I CALD1 SSR3 H3-4 NIP7 ANK2 MRPS11 ASB2 SATB1 G3BP2 COPE EIF4G2 POLR3D EIF4H PCM1 MED23 PTCD1 RPL7L1
PIM1 NCAPD3 RNASE3 GOLGA2 ACLY UBL4A GSK3B EIF3C KRR1 FLCN CLNS1A EEF1B2 RPL37A PFN2 AURKB CWC27 AMPD1 SMARCC2 SNRNP27 TRIM24 SERTAD4 LETM1 YTHDF2 ACOX1 PPT1
RPL38 CEP250 COASY HSPD1 C18orf32 HP1BP3 GVINP1 ATP5MK PGRMC1 ARL2 PLOD3 FANCI RPS24 IRGQ ERCC4 SART1 CHM ALDOA DSC2 PPP3CB NUP155 RPTOR RANBP1 ACTR3 PDHA1
CRKL MARK3 RAB1A RAB6A CHCHD1 RBM8A PXN MAPKAPK2 GDF15 MVP NAA38 PHB1 SERPINB12 CAMKK2 EIF3H RAD21 PPIA MRPS2 PNKD ANXA1 PSMD4 U2SURP ASAH1 H2AZ2 CAMK2G
EIF3K CUL4B DHX38 H2AC19 PGD ACTA2 HSDL2 POLDIP2 RBMXL1 MYL6 TENM3 AZU1 PDF AKR7A2 LARS1 PTOV1 CDKN2AIP CALML5 RPL5 TUBA3C ATP5PB SLK AIFM1 MYBBP1A CIRBP
CWF19L2 KARS1 RPUSD2 SNRPB TRIM25 CWF19L1 STRAP MRPS21 MGMT TEFM AHSA1 H2AC20 ARF1 ANXA7 ATP9A GNAI3 FEN1 RAB7A POTEE CCDC106 EEF1G GNL3 GNB2 SLC1A5 FUBP1
RAP2B RPL18A SERPINB2 PRKAB2 SSBP1 PIP4K2A RPS6KA4 HMGB3 KRT76 KIF2C SAR1B SRSF8 UCK2 ARF5 PLEC XRCC1 POP5 SUMO1 PRKCI DDX50 SUMO2 H2AC12 GART RAB3GAP2 F7
NOC2L LSM12 EIF2A PABPC5 NME4 MRPL40 PLK1 SNRPA1 PPP1CC BCL2L2-PABPN1 MRPL15 BUD23 DST MAGOH CLTA KCTD12 UBE2C RPL34 SRP9 YWHAE VPS13D DHRS7 VHL MPG POTEKP
RPS2 CTSA POLB ECPAS ACP1 P4HA2 SLIRP ASPH SPCS2 EIF2S3 CENPV CCT8 RTCA CTNND1 BMS1 ALDH2 EMD EEF1A2 NQO2 PAICS WWP2 PASK EIF4A1 DDX28 HPRT1
MYH10 DPM1 RBBP6 SRSF4 KHDRBS1 GYS1 LRPPRC PMVK PTCD3 MARCKS SPINDOC VAMP8 DTYMK GPC4 SNRNP70 RPS6KB2 MRPS26 KRT71 FUBP3 CAMK2D NOB1 TCEANC2 EP400 THEM6 FBXO22
GTF3C4 IMP3 OGT HSD17B12 LYPLA2 SYNCRIP NAP1L1 FBXO6 MOGS HSPA8 DIS3L2 GEMIN5 ABHD12 CDSN HBZ NBPF8 U2AF2 THYN1 HPSE PLOD1 RBM47 EIF4EBP3 DDX23 PFKFB3 TRA2B
PWP1 KRT24 PFN1 CBS OSBPL8 MICU2 ATP5MG DDX39B ARPC3 MELK LSM1 FLNA SCAP XAB2 MAX BMP2K LACTB AZGP1 MRPS31 EIF4G3 ITGA4 EIF4A3 ACTG2 RICTOR SERPINH1
ESR1 HBE1 PDIA4 NACA DNAJC10 EIF3I CPT1A MAZ EXOSC6 CSNK1A1 ATP5MF RAB33B CBL RPL31 HNRNPR ARID3B STON2 LONP1 NKAP LSM14A CPSF3 CSNK2A1 CFAP410 POLR1F ZNG1F
IGF2BP1 TCERG1 IPO7 CELF1 NUDT1 PACS1 RPS27A CPT2 MRTO4 IGKV1-5 STK10 PPP4C RO60 NUP93 IGHG2 RPL30 SNRPD2 CDK4 KRT18 SSR1 NUFIP2 POLG2 IGHG1 SRSF12 UTP18
SRSF2 TGM1 CHD4 KRT80 MED24 PDCD6IP PHB2 RPS6KB1 TERF2 H2BC9 TSLIG3A H1-10 LAD1 G3BP1 DLAT KATNAL2 PUF60 RBM27 PRPF31 TMED2 YBEY DHX9 YARS2 RANBP9 RBM4B
HTATSF1 IFI16 LETM2 PURA SEC13 KRT16 MGME1 MLF2 DHX57 PSME3 MAP4K4 TUBB6 MACROH2A1 DHX15 SPTBN1 ARG1 LIN7A DECR1 PCCA MARCKSL1 GNAI2 S100A8 SEC24C TRMT112 STRBP
SRSF10 TPI1 USP11 PABPN1 AUH RUVBL1 FBXL13 DNAH2 LLGL2 NUAK1 MATR3 NCOA7 MRPS27 AARS1 BSG DDX55 HEXIM2 GRB2 TMPO ATP5PO EIF4E SIK3 STK3 MAP3K14 KRT73
HBG2 SEC24B HSP90AB1 FASN TARS2 RUVBL2 CDK7 EDC4 TPR FLNC PNO1 THAP11 LAMB2 MYH14 SART3 CARM1 CCDC124 TRA2A SNRPD1 MRPS18B SERPINB4 LIN7C CPSF7 GRPEL1 SDHB
LSM2 SON PCCB POU2F1 LSM6 NRIP1 VAPA NOC3L PABPC1 HNRNPA3 RPS16 VASP SCRIB RBM10 CSTF2 ALDH18A1 HSPA9 CAT PPP2R5C FTO SNRPE RPL7 RPUSD3 PDCD6 NFAT5
PSMA1 DPY30 GSN NDUFAF3 ATXN2L DHX8 PRDX6 ATAD3B LAS1L SPIN3 MSI2 TAF15 TTC9C DYNC1LI1 EPRS1 FARP1 UBB DR1 TMX1 CDC40 ANKHD1 DAZAP1 TSR1 CRYBG1 ACO2
H2AC7 PSIP1 RAN SDHA PCBP3 SRSF7 ATG7 MRPL45 HMGB2 RPL10L DDX5 PLA2G12A MRPS15 RPA2 AUP1 TSR2 BCLAF1 PTBP1 DNAJB6 PICALM TMED10 ARNT DDOST STBD1 ZNF326
RTRAF NOP9 SRPK1 RPS3A PSD4 CLPX CORO1C EML4 TJP1 KRT6B SLC16A1 H2AC1 ARSB SLC25A11 CLCF1 CLASP2 TTBK2 M6PR BUB3 LYZ EXOSC1 SRSF5 NAP1L4 COPRS DNAJC13
RNF149 CALM1 PSMC2 CDC16 TUBA1A NAT10 HDAC6 COL17A1 PSMC1 API5 DYNC1I2 PPIL4 SRSF3 POLR2C TOMM34 BRIX1 BLVRB NFKB1 RPTN ABCF1 RAC1 RPS4X MBNL1 DNAJC11 TSLIG2
GYG1 PPP6C CWC15 DRAP1 MTOR TMED9 SUPT16H PRPF38B H1-3 VCP UBA52 PNPLA6 ALDOC RPS21 NME2 SMARCA5 IMPDH2 A1CF PSMA2 NDUFS3 CTNNB1 EXOSC3 AGL HEATR1 UFL1
FOXK1 CLINT1 WDR18 RPLP0 PSMD11 COPB1 FXR2 PPM1B SCAF4 HKDC1 ISG20L2 CYCS RPL36A SF3A2 DCC GCN1 CTPS1 PRDX1 FLG PSMD12 VDAC1 RBM39 RPL6 PDIA6 SRRM2
CTSD CCDC59 SNRNP200 RPL3 YARS1 RPL23 TM9SF2 ALDH3A2 SUMO3 AP3D1 RMDN3 MDN1 EHHADH DDRGK1 SEPTIN2 MAGED1 DDX56 TRIM45 HNRNPL THOC6 UBE2M INTS3 PROSER2 UQCRC2 CYB5B
ZFP91 MYO1B KCNAB1 GEMIN2 RFC2 PFKP TNPO3 AAK1 COX5A CUL4A MRPL16 HBG1 APRT PSMC3 NOP14 MCM5 VDAC2 EIF3M UTP3 TPM3 PRPF19 MACF1 RPN1 TXN YTHDC2
LSM4 ERLIN1 RPL3L FAM162A SRSF1 GNB3 SEC11C KRI1 VAT1 PCK1 QARS DCAF1 HSD17B4 KRT7 SNU13 PPIL1 NDUFA13 CHTOP TIA1 RNASEH1 DDX6 ACADM RPL32 ACAT1 PSMC4
LIN28B MYH1 VTA1 KRT3 H1-0 SLC4A5 IK RPS15A NSRP1 TUFM PCBD1 GAR1 RPS18 STAT2 ASF1B ACTL6A NELFA PGK1 PRPH SF3B2 EPPK1 HEBP1 ROCK2 NMT1 POLR2E
FAM91A1 NUDC RAC2 HNRNPD MARK4 CDC5L NIPSNAP2 COLGALT1 KIFC1 VARS2 BCAP31 H2BC17 SEC31A THRAP3 PSMA7 NOL7 HNRNPA1 PDXK MED14 XPO1 LGALS7B GLYR1 MPP2 RPL35 LMNB1
RPS9 LYPLAL1 NPLOC4 MED27 ARID3A VSIG8 PYM1 HADHB TUBA1C MAPK8 RANBP6 COPG2 PUS7L UBTF CALCOCO2 HBA2 PFDN2 PIAS2 SLC27A2 RPN2 RPS29 SEPTIN7 SF1 POP4 VCL
BCKDHA AHCY SSB VASN SF3A1 RAP1B ZYX PRP4K CCT5 TPM4 TNS2 TYMS FCF1 HNRNPH3 NELFCD SRSF9 YWHAQ PRKACA GLUD1 SUPV3L1 TUT4 SEC31B ESR2 BRD8 RPL10A
RAMAC LARP1 USP9X CGN KYAT3 KPNB1 DNAJA2 CHUK SYNGR1 MYO3B PAK1IP1 ZCCHC3 CLTC HRNR SRPRA TFRC BICD1 TRMT61A PDCD10 EEF1E1 KRT10 PRKRA MRPL12 TUBA4A RPS17
HEXIM1 SDC3 MAGT1 KDM1A RECQL PSMB4 PIN1 TBC1D2B KRT77 MTFMT ACTN3 MET SLC25A18 PPP2R2B HNRNPLL CCNT1 CELF2 CMSS1 DYNC1H1 COA5 SF3B1 GMPS GLA GTF2E1 SRRT
HNRNPA1L2 RECQL4 MARK2 PSMB6 MEMO1 PES1 KRT19 RPS12 DNAJA4 EXOSC7 DDR1 USP39 TIMM50 TSLIG3C DNTTIP1 TRMT2A GPI PI4KA CPSF1 EIF3F PRKCSH DHRS7B TSLIG3B MCM2 SMARCA4
CAND1 KCNH2 UNC45A POLR3C PAIP1 MCM7 ATG16L1 CHCHD6 PAN2 PSMB1 FHOD1 EWSR1 SCAF1 ST13 SYK DDA1 HNRNPM BOLA2 FASTKD2 SRPRB NDUFS1 PARP2 POLR2A IPO5 RARS1
SUPT5H TRMT61B HDAC1 SF3B5 H2BC7 HCFC2 GTF3C2 RPS19BP1 LUZP2 UBC ATG4B MACROD1 DDX3X CUL3 TF POF1B DLD NSUN2 SMURF2 EZR RPL11 HNRNPH1 IGF2R EIF4EBP1 ACOT9
PABPC1L TIMM10 IKBKE SKA3 COX4I1 MAP3K11 POLDIP3 RBM12 CRCP RAD50 ANXA4 PRKCZ PSMD3 NDUFS7 KRT8 H1-5 NOP53 PSPC1 RPL13A STK4 HCFC1 S100A9 RRS1 NOP10 STOM
PBXIP1 MYLK2 PGAM5 ULK3 ATP5F1D ZNF512B NEK9 DUS3L NOP56 HNRNPC CNBP ZNF638 MNDA PIGK CPSF6 GAK GTF3C5 PSAT1 RPS13 WDR26 SPTAN1 SPIN1 IDS RANGAP1 SEC16A
DRG1 HSPB1 TUBA8 DLGAP4 CSTF1 HSPA7 CAVIN1 PSMD1 MRPS5 NPM1 CNP TEX10 PSMD9 CCT7 SUB1 WDR45B RPL17 COA6 DYNC2H1 STIP1 POLG TANK EPN1 DYNC1I1 PATL1
KRT17 RPL23A ATP1B3 KRT81 SDCBP MAP1S DDX41 MTHFD1 TOP2B HDAC2 MYC RARS2 SRRM1 RPL28 GID8 RBBP7 CUL2 SNRPF SAMHD1 SACM1L PNN NAE1 ITSN2 GTPBP1 PPP2R1B
THBS1 TIMM23 DGAT2L7P FOXK2 NXF1 ESF1 RAB10 CAMK1D TBC1D15 H1-4 HNRNPK EEF1A1P5 TRIP12 BCAS2 CLPP SMARCB1 MRPS23 ESD LLPH IARS2 INPPL1 RPP30 PRRC2C GOLGB1 RPL36
EXOSC8 NSUN4 PUM1 HAX1 SF3B3 UBA1 HNRNPUL1 CDK1 YTHDF1 KRT5 MAP3K1 DDX42 PPIG PSMB2 ACIN1 ALKBH7 TDRD5 XPA NKTR APOBEC3C APOB CUL5 PPL EIF6 SYNJ2BP
RBM3 RTCB CUL1 VIM CD2AP LLGL1 SEC11A PRH2 EEF1A1 SPATS2L SF3A3 SUGP2 DDX47 CSTF3 DHX16 ATIC MYOM2 EPHX1 ME2 SAG RPS15 FTSJ3 DNAJA1 SMARCC1 EEF2
MLLT11 IRS4 GM2A TUBA1B AURKA P4HB KRT82 PRDX4 ERI1 MAPK1 ZC3H14 AAMP PRKAG2 RRP1B SLC25A6 SEC22B PRKAA2 DLST CCDC88C HACD3 HSP90AA1 TARS1 PSMC6 DGKZ UBR5
UTRN SRM CHERP THUMPD1 NDUFA5 CCDC86 COXFA4 NUDT21 STAU1 NANS LSG1 NUP210 SRI WBP2 DNM2 MRPS17 H2BC5 LARP4B SYCP2 RAE1 HSD17B8 H2BC11 CAPRIN1 ATF2 SLC25A12
ACTBL2 SKP1 PRPF40A MRPS16 PATZ1 MED13 GTF3C3 NEDD4 RBM14 SURF4 GABARAP DYNLL1 SNRPD3 DDX20 GSK3A ASF1A MRPS34 GOLGA7 RBM4 HDLBP RAB11FIP5 DNAJB11 RPS26 POLD1 NIPSNAP1
SMARCAL1 RPP38 IARS1 SLC3A2 GPATCH4 SYNGAP1 EBNA1BP2 AP2M1 USP10 ASCC2 MRPS7 POLR1D ALKBH5 RBM17 PSMD13 DHCR7 KRT85 OBSL1 TOP1 CDCA4 DHCR24 SV2A RPL14 CDK3 ALYREF
NOM1 TRIM11 CLTCL1 RPS14 METTL17 CALR ELOB AFG3L2 MSH2 DDB2 GSTP1 DKC1 H2BC12L STAT5B UHRF1 ADD1 RPS20 DGKE SKA2 SPR ATF4 CDIPT BRI3BP C3 METTL1
RBM15 MICU1 HNRNPA2B1 DNAJB1 KHSRP DCXR DDX3Y SMAD6 LSM14B KBTBD6 MIF AP2A1 METTL16 HR PUM3 GTPBP10 TNK1 SLC1A3 CSE1L BAX STUB1 RPS6KA6 EIF3E KRT6A EIF3G
GNB1L DNAH1 EIF3CL PPID POLRMT JUP ATP6V1G2 SEC24A PEBP1 FXR1 EFTUD2 RPL24 RDX MRPS18C SIRT7 KRT32 RAVER1 POLD2 REPIN1 BZW1 CPNE1 SNRPC FUS GALK1 SNRPB2
HSPA6 ZCCHC8 SRSF6 SKA1 PRPF6 AZI2 LAMP1 DSG4 ATXN10 RPA3 GRB7 HM13 WDR77 NEDD8 LIMA1 ANP32A TNRC6B INTS1 MYL12A VARS1 HSD17B10 FAM120A TOGARAM1 ZC3H13 H2BC13
MRPS28 DNAJC9 KLB ASCC3 MAP4 TMOD3 SLC37A4 RPL29 IQGAP2 FANCD2 MAGOHB PDHB NARS2 EIF2AK4 SMC1A XRCC6 ACTR2 UBL5 CHP1 MRPL43 RPL15 STOML2 PBRM1 IGF2BP3 SDAD1
TBKBP1 ATG3 VAMP3 HNRNPH2 PKN2 CAPNS1 SMTN CCDC85C EPS15L1 HNRNPCL1 ACSM3 QKI AIMP2 LARP4 RALY MAPT POLR3B MRPL18 H2AC13 CKB ITCH CHD3 MAP7 SOX9 LIG3
ESYT2 PLRG1 GRSF1 DHX36 UPF1 PAK2 H2BC18 CYP2C8 ARPC2 TRAP1 MOV10 IMMT APOBEC3B KCNAB2 CCAR1 KRTCAP2 SPTLC1 H3C15 DHRS2 EPS15 RACK1 CHTF18 TRIM28 MAPKAP1 ATG2A
RFC1 ACTN4 HSPH1 DDX27 UPF3B DDX1 MARS1 AQR SERPINB3 RNMT KRT33B TNPO1 EPB41L1 MAD2L1 RPS11 MTDH DDX21 MAMDC2 TNIK WDR5 PARN ALB POLR3H ERH CDC42
H2AC6 TAGLN2 USP34 FLII EXOSC2 UBE2O CEPT1 ANAPC5 H2BC14 POLR1B RBM43 NOLC1 LDHA TUBGCP3 CLTB PRKAB1 RPL35A
